Disease: head and neck squamous cell carcinoma
Species: Homo sapiens
Database: Alliance of Genome Resources disease annotations
Description: A head and neck carcinoma that has material basis in squamous cells that line the moist, mucosal surfaces inside the head and neck.
Identifier: DOID:5520
Synonyms: carcinoma of the head and neck; HNSCC; SQUAMOUS CELL CARCINOMA, HEAD AND NECK, SOMATIC; squamous cell carcinoma of the head and neck; squamous cell carcinomas of head and neck; TNFRSF10B-related condition
Parent terms: is a head and neck carcinoma; is a squamous cell carcinoma
Child terms with annotated genes: tongue squamous cell carcinoma (43)
Evidence codes: IAGP association of genotype and phenotype; IDA direct assay; IEP expression pattern; IMP mutant phenotype

Associated genes (28):
- ACOD1 (aconitate decarboxylase 1): marker, IEP PMID:37793345
- CCND1 (cyclin D1): implicated, IAGP PMID:9796972
- CDC73 (cell division cycle 73): marker, IEP PMID:26124004
- CDKN2A (cyclin dependent kinase inhibitor 2A): implicated, IAGP PMID:21381012
- CTTN (cortactin): implicated, IAGP PMID:18991334
- CYP2C19 (cytochrome P450 family 2 subfamily C member 19): implicated, IAGP PMID:19954746
- CYP2C9 (cytochrome P450 family 2 subfamily C member 9): implicated, IAGP PMID:19954746
- CYP2D6 (cytochrome P450 family 2 subfamily D member 6 (gene/pseudogene)): implicated, IAGP PMID:19954746
- DDR2 (discoidin domain receptor tyrosine kinase 2): marker, IEP PMID:24556606
- DNMT3B (DNA methyltransferase 3 beta): implicated, IAGP PMID:18455294
- ERBB2 (erb-b2 receptor tyrosine kinase 2): marker, IEP PMID:20604875
- ERBB4 (erb-b2 receptor tyrosine kinase 4): marker, IEP PMID:20604875
- FANCB (FA complementation group B): implicated, IDA PMID:20332657
- FGFR4 (fibroblast growth factor receptor 4): implicated, IAGP PMID:17084840
- IL2 (interleukin 2): implicated, IDA PMID:3263896; IDA PMID:2787951
- ING1 (inhibitor of growth family member 1): implicated, IAGP
- JUNB (JunB proto-oncogene, AP-1 transcription factor subunit): implicated, IMP PMID:26754630
- MIR155 (microRNA 155): marker, IEP PMID:30617160
- MIR494 (microRNA 494): implicated, IMP PMID:26090866
- OGG1 (8-oxoguanine DNA glycosylase): marker, IEP PMID:22081374 | implicated, IAGP PMID:21727658
- PTPN13 (protein tyrosine phosphatase non-receptor type 13): implicated, IAGP PMID:19892796; IAGP PMID:19672627
- SERPINE1 (serpin family E member 1): marker, IEP PMID:15878520
- SPINK5 (serine peptidase inhibitor Kazal type 5): marker, IEP PMID:26413216
- STAT3 (signal transducer and activator of transcription 3): implicated, IMP PMID:24395569
- TNFRSF10A (TNF receptor superfamily member 10a): implicated, IAGP PMID:16217763
- TNFRSF10B (TNF receptor superfamily member 10b): implicated, IAGP
- WRAP53 (WD repeat containing antisense to TP53): implicated, IMP PMID:25070141 | marker, IEP PMID:25456005
- XPC (XPC complex subunit, DNA damage recognition and repair factor): implicated, IAGP PMID:17684138; IAGP PMID:26001739

Further genes annotated to more specific terms (38):
- ADA (adenosine deaminase)
- ADIPOQ (adiponectin, C1Q and collagen domain containing)
- BCL2 (BCL2 apoptosis regulator)
- BIRC2 (baculoviral IAP repeat containing 2)
- BRINP3 (BMP/retinoic acid inducible neural specific 3)
- CAV2 (caveolin 2)
- CDKN1A (cyclin dependent kinase inhibitor 1A)
- ERBB3 (erb-b2 receptor tyrosine kinase 3)
- FANCC (FA complementation group C)
- FANCF (FA complementation group F)
- FANCG (FA complementation group G)
- FANCI (FA complementation group I)
- FANCL (FA complementation group L)
- FANCM (FA complementation group M)
- FOS (Fos proto-oncogene, AP-1 transcription factor subunit)
- FOSB (FosB proto-oncogene, AP-1 transcription factor subunit)
- FOSL1 (FOS like 1, AP-1 transcription factor subunit)
- FOSL2 (FOS like 2, AP-1 transcription factor subunit)
- FUBP1 (far upstream element binding protein 1)
- GJA1 (gap junction protein alpha 1)
- HGF (hepatocyte growth factor)
- IFNG (interferon gamma)
- IL10 (interleukin 10)
- IL33 (interleukin 33)
- IL33R (interleukin 33 receptor)
- JAK3 (Janus kinase 3)
- JUN (Jun proto-oncogene, AP-1 transcription factor subunit)
- JUND (JunD proto-oncogene, AP-1 transcription factor subunit)
- MAP2K4 (mitogen-activated protein kinase kinase 4)
- MET (MET proto-oncogene, receptor tyrosine kinase)
- MMP9 (matrix metallopeptidase 9)
- MTUS1 (microtubule associated scaffold protein 1)
- SLC1A5 (solute carrier family 1 member 5)
- SLC3A2 (solute carrier family 3 member 2)
- SLC7A11 (solute carrier family 7 member 11)
- SLC7A5 (solute carrier family 7 member 5)
- SOX2 (SRY-box transcription factor 2)
- TP53 (tumor protein p53)
